# dilated cardiomyopathy 1E

Organism: Danio rerio
Source: Alliance of Genome Resources disease annotations
Evidence codes: IEA electronic annotation

A dilated cardiomyopathy that has material basis in mutation in the SCN5A gene on chromosome 3p22.2.

Associated genes (1):
- scn5lab (sodium channel, voltage gated, type V-like, alpha b): implicated via orthology, IEA based on SCN5A (Hsa)

Identifier: DOID:0110433
Synonyms: cardiomyopathy, dilated, with conduction disorder and arrhythmia; CDCD2; CMD1E; dilated cardiomyopathy with conduction defect 2
Parent terms: is a autosomal dominant disease; is a dilated cardiomyopathy
